Organism: Rattus norvegicus
Source: Gene Ontology annotations
Aspect: biological process
Evidence codes: IBA biological aspect of ancestor; IDA direct assay; IMP mutant phenotype

Genes annotated directly (4):
- Kcnq4 (potassium voltage-gated channel subfamily Q member 4): involved in, IMP PMID:16775195
- Pmch (pro-melanin-concentrating hormone): involved in, IDA PMID:15555641; IBA
- Ptgs2 (prostaglandin-endoperoxide synthase 2): involved in, IMP PMID:18764909
- Slc6a4 (solute carrier family 6 member 4): involved in, IMP PMID:20730799

GO term: negative regulation of synaptic transmission, dopaminergic
Any process that stops, prevents, or reduces the frequency, rate or extent of dopaminergic synaptic transmission, the process of communication from a neuron to another neuron across a synapse using the neurotransmitter dopamine.
Identifier: GO:0032227
Synonyms: down regulation of synaptic transmission, dopaminergic; down-regulation of synaptic transmission, dopaminergic; downregulation of synaptic transmission, dopaminergic
Parent terms: is a regulation of synaptic transmission, dopaminergic; is a negative regulation of synaptic transmission
Regulates: negatively regulates synaptic transmission, dopaminergic
